Organism: Homo sapiens
Source: Harmonizome dataset GeneRIF Biological Term Annotations
Set type: biological term
Association: gene-biological term associations from literature-supported statements describing functions of genes
Measurement: association by literature curation

Genes (8):
MIR126, NFKB1, NFKBIA, NFKBIB, RELA, UBE2D1, UBE2D2, UBE2D3

Gene set: ikba
